# DYRK2

Organism: Homo sapiens
Source: Harmonizome dataset Kinase Library Serine Threonine Kinome Atlas
Set type: kinase
Association: substrate-kinase associations from high-thorughput phosphoproteomics data
Measurement: protein phosphorylation by PSPA

dual-specificity tyrosine-(Y)-phosphorylation regulated kinase 2. DYRK2 belongs to a family of protein kinases whose members are presumed to be involved in cellular growth and/or development. The family is defined by structural similarity of their kinase domains and their capability to autophosphorylate on tyrosine residues. DYRK2 has demonstrated tyrosine autophosphorylation and catalyzed phosphorylation of histones H3 and H2B in vitro. Two isoforms of DYRK2 have been isolated. The predominant isoform, isoform 1, lacks a 5' terminal insert. [provided by RefSeq, Jul 2008] (NCBI Entrez Gene Database, 8445)

Genes (100):
METTL14 SCAF1 SIRT6 MED12 KMT2B TTN EZHIP PPP1R1A PPP1R1B PPP1R10 MICALL2 DTX3L ANKRD17 TRA2B SHKBP1 MAP3K1 MAST3 PRDM1 SCAP CDK13 RPS6KA4 PPP2R3A MKI67 TRA2A TBX18
SYNPO2L FLJ22184 CREBZF SH2B2 SELENON PHLDB1 CASKIN1 PBRM1 SYT17 MYPN ADRB1 PLEKHA5 PLEKHA4 CENPA MAP7D1 CROCC SACK1H YTHDC1 CADPS TBX21 GIGYF2 ARHGAP9 FAM178B ZNF574 HR
RLF CRACD PHLPP1 SCARF2 NFATC4 ZNF142 DRD4 CYS1 KDF1 USB1 BAIAP2L2 FBXO46 PTDSS2 ZFP91 COL14A1 SHANK1 PPP1R13L GAS2L1 BCL3 ZFHX3 MTX1 SCRIB UBAC1 USP36 HNRNPU
YRDC UBR5 ZNF318 INPP5E FAAP100 SETD1A HNRNPUL1 ASCL2 KIF1A SNX11 MNX1 SOBP ITPKB TNRC18 ENOX2 AUTS2 GATAD2A SRRM1 SRRM2 SLC38A12 SPTBN1 DUSP28 HSF1 EIF4ENIF1 C16orf54
